Organism: Homo sapiens
Source: Harmonizome dataset Pathway Commons Protein-Protein Interactions
Set type: interacting protein
Association: protein-protein associations from low-throughput or high-throughput protein-protein interaction data
Measurement: association by data aggregation

Genes (10):
ATF7IP, ATXN1, NUDCD3, PAICS, PRKCSH, RPL11, SUMO2, SUPT16H, UBC, ZDHHC17

Set: QRICH1
glutamine-rich 1.  (NCBI Entrez Gene Database, 54870)
Link: http://www.ncbi.nlm.nih.gov/gene/54870
